positive regulation of T-helper 1 type immune response
Sus scrofa, Gene Ontology annotations

Any process that activates or increases the frequency, rate, or extent of a T-helper 1 type immune response.

Identifier: GO:0002827
Synonyms: up regulation of T-helper 1 type immune response; up-regulation of T-helper 1 type immune response; upregulation of T-helper 1 type immune response
Parent terms: is a positive regulation of adaptive immune response based on somatic recombination of immune receptors built from immunoglobulin superfamily domains; is a regulation of T-helper 1 type immune response
Regulates: positively regulates T-helper 1 type immune response
Child terms with annotated genes: positive regulation of T-helper 1 cell cytokine production (7)
Aspect: biological process
Evidence codes: IBA biological aspect of ancestor; IEA electronic annotation

Genes annotated directly (4):
- IL23A (interleukin 23 subunit alpha): involved in, IBA; IEA
- IL23R (interleukin 23 receptor): involved in, IEA
- CCR2 (C-C motif chemokine receptor 2): involved in, IEA
- IL12B (interleukin 12B): involved in, IEA

Further genes annotated to more specific terms (7):
IL18, IL18R1, IL1B, IL1R1, SLAMF1, TBX21, XCL1
